Organism: Bos taurus
Source: Gene Ontology annotations
Aspect: cellular component
Evidence codes: IBA biological aspect of ancestor; IEA electronic annotation

Genes annotated directly (2):
- SNRPC (small nuclear ribonucleoprotein polypeptide C): part of, IEA
- SNRPD1 (small nuclear ribonucleoprotein D1 polypeptide): part of, IBA

GO term: commitment complex
A spliceosomal complex that is formed by association of the U1 snRNP with the 5' splice site of an unspliced intron in an RNA transcript.
Identifier: GO:0000243
Parent terms: is a U2-type spliceosomal complex
